Kinase: CHEK1 (checkpoint kinase 1)
Species: Homo sapiens
Database: KEA3, PTMsigDB library
Content: substrates from PTMsigDB

Substrates (142):
- CHD7 (chromodomain helicase DNA binding protein 7)
- SIN3A (SIN3 transcription regulator family member A)
- CSNK2B (casein kinase 2 beta)
- CDC25C (cell division cycle 25C)
- H3-3A (H3.3 histone A)
- CLSPN (claspin)
- BLM (BLM RecQ like helicase)
- RASSF1 (Ras association domain family member 1)
- ADD3 (adducin 3)
- AURKB (aurora kinase B)
- TRIM28 (tripartite motif containing 28)
- MAP2K2 (mitogen-activated protein kinase kinase 2)
- OSBPL11 (oxysterol binding protein like 11)
- GTF3C1 (general transcription factor IIIC subunit 1)
- BUD13 (BUD13 spliceosome associated protein)
- SLTM (SAFB like transcription modulator)
- RANBP2 (RAN binding protein 2)
- XRCC6 (X-ray repair cross complementing 6)
- ANKRD12 (ankyrin repeat domain 12)
- TRIP12 (thyroid hormone receptor interactor 12)
- CTR9 (CTR9 component of Paf1/RNA polymerase II complex)
- MAP4 (microtubule associated protein 4)
- TP73 (tumor protein p73)
- PHF2 (PHD finger protein 2)
- EML3 (EMAP like 3)
- CDK1 (cyclin dependent kinase 1)
- BAZ1A (bromodomain adjacent to zinc finger domain 1A)
- NEK11 (NIMA related kinase 11)
- INF2 (inverted formin 2)
- ARHGEF2 (Rho/Rac guanine nucleotide exchange factor 2)
- RBM26 (RNA binding motif protein 26)
- DDX19B (DEAD-box helicase 19B)
- SEPTIN7 (septin 7)
- KPNA2 (karyopherin subunit alpha 2)
- MDM4 (MDM4 regulator of p53)
- MATR3 (matrin 3)
- PLRG1 (pleiotropic regulator 1)
- NFKB1 (nuclear factor kappa B subunit 1)
- SSBP1 (single stranded DNA binding protein 1)
- CTTN (cortactin)
- CEP170B (centrosomal protein 170B)
- NCBP3 (nuclear cap binding subunit 3)
- CAMSAP2 (calmodulin regulated spectrin associated protein family member 2)
- RB1 (RB transcriptional corepressor 1)
- LMNA (lamin A/C)
- KIFC1 (kinesin family member C1)
- TP53 (tumor protein p53)
- DRG2 (developmentally regulated GTP binding protein 2)
- HIVEP1 (HIVEP zinc finger 1)
- MED1 (mediator complex subunit 1)
- ZBTB11 (zinc finger and BTB domain containing 11)
- SYK (spleen associated tyrosine kinase)
- HCK (HCK proto-oncogene, Src family tyrosine kinase)
- RPL19 (ribosomal protein L19)
- MKI67 (marker of proliferation Ki-67)
- E2F3 (E2F transcription factor 3)
- ADD2 (adducin 2)
- PRR5 (proline rich 5)
- SPEN (spen family transcriptional repressor)
- TLK2 (tousled like kinase 2)
- MCM3 (minichromosome maintenance complex component 3)
- ING1 (inhibitor of growth family member 1)
- STK4 (serine/threonine kinase 4)
- FEN1 (flap structure-specific endonuclease 1)
- TLK1 (tousled like kinase 1)
- SCAF11 (SR-related CTD associated factor 11)
- CDC25B (cell division cycle 25B)
- ZNF638 (zinc finger protein 638)
- CCDC6 (coiled-coil domain containing 6)
- SRC (SRC proto-oncogene, non-receptor tyrosine kinase)
- MINK1 (misshapen like kinase 1)
- ZNF395 (zinc finger protein 395)
- RPL13 (ribosomal protein L13)
- KPNA1 (karyopherin subunit alpha 1)
- RACGAP1 (Rac GTPase activating protein 1)
- RAVER1 (ribonucleoprotein, PTB binding 1)
- WIZ (WIZ zinc finger)
- EPRS1 (glutamyl-prolyl-tRNA synthetase 1)
- TBC1D4 (TBC1 domain family member 4)
- OGT (O-linked N-acetylglucosamine (GlcNAc) transferase)
- LATS2 (large tumor suppressor kinase 2)
- CAAP1 (caspase activity and apoptosis inhibitor 1)
- HNRNPM (heterogeneous nuclear ribonucleoprotein M)
- CLK3 (CDC like kinase 3)
- PPP2R5D (protein phosphatase 2 regulatory subunit B'delta)
- CHTOP (chromatin target of PRMT1)
- SENP2 (SUMO specific peptidase 2)
- FANCD2 (FA complementation group D2)
- RALY (RALY heterogeneous nuclear ribonucleoprotein)
- POP4 (POP4 ribonuclease P/MRP subunit)
- DDX19A (DEAD-box helicase 19A)
- IDI1 (isopentenyl-diphosphate delta isomerase 1)
- SRRM2 (serine/arginine repetitive matrix 2)
- POLDIP3 (DNA polymerase delta interacting protein 3)
- CDC25A (cell division cycle 25A)
- H3C1 (H3 clustered histone 1)
- PRRC2C (proline rich coiled-coil 2C)
- RBM42 (RNA binding motif protein 42)
- RIF1 (replication timing regulatory factor 1)
- YBX1 (Y-box binding protein 1)
- TNK1 (tyrosine kinase non receptor 1)
- TFDP1 (transcription factor Dp-1)
- YBX2 (Y-box binding protein 2)
- ZC3HC1 (zinc finger C3HC-type containing 1)
- MAP2K1 (mitogen-activated protein kinase kinase 1)
- MYBBP1A (MYB binding protein 1a)
- MYCBP2 (MYC binding protein 2)
- TP53BP1 (tumor protein p53 binding protein 1)
- SNCB (synuclein beta)
- PRRC2B (proline rich coiled-coil 2B)
- UIMC1 (ubiquitin interaction motif containing 1)
- PROSER2 (proline and serine rich 2)
- NUP153 (nucleoporin 153)
- ERRFI1 (ERBB receptor feedback inhibitor 1)
- MAPT (microtubule associated protein tau)
- HDLBP (high density lipoprotein binding protein)
- HNRNPA2B1 (heterogeneous nuclear ribonucleoprotein A2/B1)
- YBX3 (Y-box binding protein 3)
- PRPF3 (pre-mRNA processing factor 3)
- LMO7 (LIM domain 7)
- LAMC1 (laminin subunit gamma 1)
- RRP12 (ribosomal RNA processing 12 homolog)
- TICRR (TOPBP1 interacting checkpoint and replication regulator)
- FYTTD1 (forty-two-three domain containing 1)
- FANCE (FA complementation group E)
- CWC25 (CWC25 spliceosome associated protein)
- MDC1 (mediator of DNA damage checkpoint 1)
- E2F6 (E2F transcription factor 6)
- GOLGA4 (golgin A4)
- MAD2L1 (mitotic arrest deficient 2 like 1)
- MCM5 (minichromosome maintenance complex component 5)
- EBNA1BP2 (EBNA1 binding protein 2)
- PHF8 (PHD finger protein 8)
- RBM14 (RNA binding motif protein 14)
- ADD1 (adducin 1)
- SETMAR (SET and mariner transposase domain methyltransferase)
- CHEK1 (checkpoint kinase 1)
- NHS (NHS actin remodeling regulator)
- DDX24 (DEAD-box helicase 24)
- CDK13 (cyclin dependent kinase 13)
- PPME1 (protein phosphatase methylesterase 1)
- LIG1 (DNA ligase 1)
